regulation of cell wall (1->3)-beta-D-glucan biosynthetic process
Nakaseomyces glabratus CBS 138, Gene Ontology annotations

Any process that modulates the rate, frequency, or extent of the chemical reactions and pathways resulting in the formation of (1->3)-beta-D-glucans, compounds composed of glucose residues linked by (1->3)-beta-D-glucosidic bonds, found in the walls of cells.

Identifier: GO:0090334
Parent terms: is a regulation of cell wall macromolecule metabolic process; is a regulation of (1->3)-beta-D-glucan biosynthetic process; is a regulation of cell wall organization or biogenesis
Regulates: regulates cell wall (1->3)-beta-D-glucan biosynthetic process
Child terms with annotated genes: regulation of ascospore wall (1->3)-beta-D-glucan biosynthetic process (1)
Aspect: biological process
Evidence codes: IEA electronic annotation

Genes annotated directly: acts upstream of or within, IEA (4):
CAGL0E05940g CAGL0I07249g CAGL0M09361g ROM2

Further genes annotated to more specific terms (1):
RHO1
